Organism: Homo sapiens
Source: ChEA3, ARCHS4 co-expression library
Content: the 300 genes whose expression follows the factor's most closely across public RNA-seq samples

Co-expressed genes (299):
MAP2, ANK2, RAB3C, TMOD2, TRIM2, GRIN2B, CLASP2, RUFY3, FAT3, SCN2A, PAK3, KIDINS220, NCAM1, ADGRL3, FUT9, ATRNL1, DCLK1, RTN1, CHL1, NBEA, CTNNA2, ATP9A, PNMA2, KALRN, MYT1L,
NSG2, PTPRD, APC, CDK5R1, CADM2, PGM2L1, SCN3A, GUCY1A2, PREPL, KIF1B, MAPK10, AKAP6, NREP, ERC2, DLG2, STMN2, KIF5C, RBFOX2, PPFIA2, CRMP1, TTC3, TMEM178B, SCN3B, ATP8A2, GAP43,
SEPTIN3, SHC3, NMNAT2, MLLT11, RIMS1, MAP1B, CNTN1, FRRS1L, ST8SIA3, TUBA1A, FAXC, ABI2, XKR4, GRM5, REEP1, SGIP1, DNAJC6, NAPB, KIAA0408, CELF4, AKT3, LRP1B, MAPT, SYT11, FZD3,
MAGI2, PNMA8A, LSAMP, NRXN1, PKIA, DOCK3, PSD3, ELAVL2, ADGRB3, ELAVL4, CNKSR2, KIAA1549L, SNAP91, LONRF2, PCLO, PPP2R2B, NTRK3, SV2B, TUBB2B, ARHGEF9, KIF21A, NRXN3, BEX1, FNBP1L, CREG2,
NEXMIF, STMN1, NOVA1, HS6ST3, DPYSL2, ADAM22, XPR1, ANK3, GNG2, STOX2, INA, KCNA2, SLITRK1, CLVS2, CALM1, NOL4, ADCY1, CTNND2, MYO5A, FRMPD4, ADD2, TAGLN3, KIF3A, CEP170, PJA2,
GSTA4, DPYSL5, PPP1R9A, ZC2HC1A, PAK5, UNC13A, KIF3C, STMN4, GABRB3, GABRA4, ATCAY, GNAO1, RBFOX1, GRIN2A, ASXL3, SYT4, EPHA5, PBX1, ST8SIA2, SLC8A1, ZNF483, RIMS2, GDAP1, SLC4A10, PLCB1,
AKAP11, SERINC1, ROBO2, RAB6B, CLCN4, BTBD8, TMEM35A, SVOP, LRRC7, ARHGAP21, DOK6, RGS7BP, APBA1, HPCAL4, DGKI, UNC80, DLGAP1, CACNA1E, NRCAM, ARNT2, GRIA1, SCN8A, HECW1, NALCN, RUNX1T1,
STXBP5L, GNG3, TUB, LMO3, CAMTA1, CCDC88A, NAP1L3, DCX, PPM1L, GABRG2, WDR17, SYT13, NDRG4, MSANTD3-TMEFF1, SOX11, NAP1L5, KCNC2, TUBB2A, BEX2, WDR47, UCHL1, NAP1L2, MAP1A, STXBP1, GRIA4,
PGAP1, RTN4, BEX4, RAPGEF4, RTN3, KIF5A, KCTD16, SV2A, ATL1, TULP4, TCEAL7, TUBB3, CXXC4, OLFM1, SYT16, SYT1, ATP2B3, MARCHF6, GPM6A, MPPED1, FXYD6, ATAT1, PCDH9, MAP6, NUDT3,
NELL2, PLXNA4, MAPK8, EPHA6, SULT4A1, ZNF91, PEX5L, PCDH17, TTLL7, RALYL, AK5, GRIA3, SPTAN1, CAMSAP2, MTCL3, MYEF2, CCSER1, ENO2, DIRAS2, KIFAP3, RIMS3, DGKB, SLC4A8, ATP6V1A, AGAP1,
UBE2QL1, ZFHX4, CNTNAP5, FSD1L, RAPGEF5, TCEAL2, CPEB3, IDS, ANKS1B, CAMKV, SLC7A14, EPHA4, BEX5, KIF1A, GNAL, ATP8A1, GLRA2, DYNC1I1, KCNQ3, LRRC49, CACNA2D1, PTPRT, CNTNAP2, SNAP25, ACTL6B,
MARK1, ZYG11B, NEGR1, JAKMIP2, TCAF1, CAMK2N1, ZNF536, PTPRO, CELF3, SSBP2, CXADR, TERF2IP, PFN2, SEZ6L, RUNDC3B, NTM, WNK3, CADM1, PAFAH1B1, BSN, CSMD3, PLPPR4, APBB1, SLC2A13

Transcription factor: CSRNP3 (cysteine and serine rich nuclear protein 3)
